Synaptic term: neurotransmitter receptor transport, endosome to plasma membrane
Species: Homo sapiens
Database: SynGO expert annotations, shown on human orthologs
Identifier: GO:0099639
Parent terms: under neurotransmitter receptor transport to plasma membrane
Child terms with annotated genes: neurotransmitter receptor transport, endosome to postsynaptic membrane (10)

Genes annotated directly (1):
- MYO5B (myosin VB): (Intact tissue, Cultured neurons, RNAi / shRNA, Over-expression, Optical physiology) PMID 18984164

Further genes annotated to more specific terms (10):
RAB8A, VAMP4, SCRIB, VPS35, ARHGAP44, NSG1, RAB11A, GRIP2, GRIPAP1, GRIP1
